Phenotype: Axonal degeneration/regeneration
Species: Homo sapiens
Database: Human Phenotype Ontology gene annotations
Description: A pattern of simultaneous degeneration and regeneration of axons (see comment).
Identifier: HP:0003378
Synonyms: Axon degeneration and regeneration
Parent terms: is a Peripheral axonal degeneration

Genes with this phenotype in their diseases (8):
- GBF1 (golgi brefeldin A resistant guanine nucleotide exchange factor 1): Charcot-Marie-Tooth Disease, axonal, type 2GG (OMIM:606483)
- KIF1B (kinesin family member 1B): Charcot-Marie-Tooth disease type 2A1 (OMIM:118210)
- LMNA (lamin A/C): Charcot-Marie-Tooth disease type 2B1 (OMIM:605588)
- LRSAM1 (leucine rich repeat and sterile alpha motif containing 1): Charcot-Marie-Tooth disease axonal type 2P (OMIM:614436)
- MFN2 (mitofusin 2): Charcot-Marie-Tooth disease type 2A2 (OMIM:609260); neuropathy, hereditary motor and sensory, type 6A (OMIM:601152)
- MPZ (myelin protein zero): Charcot-Marie-Tooth disease type 2J (OMIM:607736); Charcot-Marie-Tooth disease type 2I (OMIM:607677); Charcot-Marie-Tooth disease dominant intermediate D (OMIM:607791)
- RAB7A (RAB7A, member RAS oncogene family): Charcot-Marie-Tooth disease type 2B (OMIM:600882)
- SLC12A6 (solute carrier family 12 member 6): agenesis of the corpus callosum with peripheral neuropathy (OMIM:218000)

Genes in whose patients this phenotype was looked for and not seen (1):
- GDAP1 (ganglioside induced differentiation associated protein 1): Charcot-Marie-Tooth disease, axonal, with vocal cord paresis, autosomal recessive (OMIM:607706, 0/2)
